GO0034122 negative regulation of toll like receptor signaling pathway
Mus musculus, miEAA, miRWalk GO mature

microRNAs (2):
mmu-miR-223-3p, mmu-miR-362-5p
